Organism: Homo sapiens
Source: Probes & Drugs

Targets (4):
- ALOX5 (arachidonate 5-lipoxygenase): cellular pActivity 7.37
- PTGS1 (prostaglandin-endoperoxide synthase 1): cellular pActivity 7.37
- PTGS2 (prostaglandin-endoperoxide synthase 2): cellular pActivity 7.37
- XDH (xanthine dehydrogenase): biochemical pActivity 4.28

Compound: Antioxidant agent-1
